Organism: Mus musculus (genes given as human orthologs)
Source: Harmonizome dataset MPO Gene-Phenotype Associations
Set type: phenotype
Association: gene-phenotype associations from phenotyping studies of knockout mice
Measurement: association by various assays depending on phenotype

Genes (7):
ASIP, ATP7A, HTR2C, MCOLN3, NTRK1, OCA2, TYR

Gene set: mottled coat
coat has spots, streaks, and/or blotches of a different color (Mammalian Phenotype Ontology, MP_0000421)
Link: http://www.informatics.jax.org/searches/Phat.cgi?id=MP:0000421
